Disease: triple-A syndrome
Species: Homo sapiens
Database: GenCC gene-disease validity submissions
Identifier: MONDO:0009279

Genes (4):
- AAAS (aladin WD repeat nucleoporin): definitive (autosomal recessive, Ambry Genetics); strong (autosomal recessive, Labcorp Genetics (formerly Invitae)) PMID:11159947 PMID:12752575; supportive (autosomal recessive, Orphanet) PMID:11159947 PMID:11815731; definitive (autosomal recessive, G2P) PMID:11062474 PMID:11159947; 1 more
- GMPPA (GDP-mannose pyrophosphorylase A): supportive (autosomal recessive, Orphanet) PMID:24035193
- NDC1 (NDC1 transmembrane nucleoporin): strong (autosomal recessive, PanelApp Australia) PMID:19782045 PMID:39003500
- TRAPPC11 (trafficking protein particle complex subunit 11): supportive (autosomal recessive, Orphanet) PMID:27707803
